# gga-miR-6563-5p

Organism: Gallus gallus
Source: miRDB v6.0
Method: targets predicted by MirTarget, scored from 50 to 100; a score above 80 is most likely real

Predicted targets, score 80 to 90 (22):
KLHL2, MYO9B, FBXL2, CAPN5, DKK3, SMIM14, HLF, TPD52L1, SEC61B, FAM174B, PPP2CB, MAN1A2, GRID2, FAM199X, TRMT1L, CLTA, ANKRD12, PGM2L1, NELL2, HS2ST1, PAX7, ANKRD28

Predicted targets, score 90 to 100 (9):
PPP2R2D, SMARCD1, DYNC1LI2, RAB5C, PTBP1, PPP2CA, ADAMTS5, MAML1, SLC6A1

Transcript models since retired from RefSeq, score 80 or more (7):
XM_015296828, XM_015288989, XM_015298713, XM_015287964, XM_015285152, XM_015290939, XM_015296829
